Set: COLO680N
Species: Homo sapiens
Database: Harmonizome dataset DepMap CRISPR Gene Dependency
Description: Esophageal Squamous Cell Carcinoma cell line (Cancer Dependency Map)
Link: https://depmap.org/portal/cell_line/ACH-000717
Set type: cell line
Association: gene-cell line associations by sensitivity of cell line to gene knockdown
Measurement: relative cell proliferation

Genes (746):
PCYT1B, AFG1L, FSIP1, COX7B2, BAAT, AQP11, CPED1, CCHCR1, AKAIN1, GRAMD1C, ANKRD42, ALS2CL, KDM3A, ITGAD, RAB38, PRSS36, PRSS23, SLAMF6, DSG3, PKIA, STX1B, SELE, A1CF, DMWD, ENPP6,
APOBEC4, TNFRSF19, CCDC80, COPS7A, LRTM1, TYR, SLC25A4, ZNF823, SCLT1, FCRL3, C12orf75, AMZ2, ACP4, PAAF1, EBPL, SESN3, OMP, LRRC51, AKAP5, KCNK9, CNTNAP4, KLK3, ZNF587B, TLR3, MBD3L1,
ANKRD34B, SLC35A5, PRSS8, HPR, SDK2, ITGB6, MCOLN3, SLC5A2, CACHD1, PRND, SLC1A7, SPINK6, ENPP5, TMPRSS7, GDPD4, KRT25, C2CD3, TMEM184C, IMMP1L, FBXO34, ITGB8, RAB3B, UFSP2, QTRT2, CNTNAP3B,
MME, CORIN, GTSF1L, AREG, TLN2, WNT5A, COL9A2, FCRL1, DQX1, GPR149, BTC, EMB, RXFP1, C4orf36, TRIM72, RGCC, MLANA, TMEM123, TRIM59, BMP2, HSF5, APPL2, SYT9, GAS2L3, TXNDC16,
FABP4, ASB14, FAM149A, TMEM273, C2, CDHR3, PARP2, MOXD1, CASP3, IQCJ, HLA-DMB, NLRP1, INSL5, ELOVL4, TRMT13, KTN1, PIR, FAP, TBC1D2, PPDPFL, IQCF3, ZNRF1, CYTH1, POC5, CD84,
ZNF195, RTP3, MRGPRD, TEX2, VKORC1, SLC16A4, MOGAT2, MLN, SLC39A11, PHKG2, DLG2, CNGB1, CYP3A7, DEFB115, C1QTNF7, ATG14, C11orf86, NCK2, LNP1, TRABD2B, CSRP3, KRTAP16-1, HIC1, PHF10, CD40LG,
ASTN1, CYB561, TEP1, GRM5, RSRC1, ADA, PCDHGA2, SALL2, CCDC175, RUSF1, SPATA22, SLC14A2, MYO7B, FYB2, THRSP, GUSB, FBF1, MAP6, ANKRD31, RET, TMEM244, ANKLE1, ANKS1A, SLC4A4, IFNGR2,
SHPK, UGT1A7, KLHL31, BRINP2, B3GNT2, FPGT, FGB, LIAT1, DRGX, APOA2, S100A10, MC3R, TOB2, ATG10, GBP6, GFRAL, ABI3BP, PYCARD, SLITRK4, TMEM126A, SPTSSB, GRIA2, TMEM74, FNDC7, BSN,
HEPHL1, ACY3, SVIP, GPR152, TSBP1, HYDIN, DOK1, TMEM14A, TMEM38A, EDDM3B, DNAH12, FYN, KCND3, B3GNT8, TMEM39A, ZNF554, COL12A1, FOLR1, ZMYND12, RAB2B, ARL6IP5, ASL, CYP27C1, DDRGK1, PCSK5,
LAX1, MBD3, CDK3, PGM1, CCR3, ARX, PDK3, SPECC1, MAGI2, MYL12A, PARP4, TMEM248, ADAM20, ENAM, ATF2, ZNF70, MPHOSPH8, FAM3D, PROKR2, WFDC12, SLAMF1, GLRX, CAPZA3, TP53TG5, GSTA5,
CDKN3, ATG3, FAM13A, GLYCTK, AKAP6, GNAT2, IDI1, SIX6, TJAP1, BTBD10, ADD2, FAM20A, PPP1R3A, KIR3DL2, PRSS53, IL12A, TBX15, TMC8, RNF122, CCDC170, TMEM231, DUSP26, FIBP, ODR4, CA10,
CREBZF, RIMS4, GNGT1, ZNF219, NAA60, HSD3B1, PELI3, MYO7A, GLT1D1, PPARGC1A, HMGCLL1, CACNA1S, DNAJB5, IP6K3, ZNF471, PRKACA, OTC, SHLD1, SCARF1, AKAP19, SERPINC1, TRAPPC9, GSTM3, ZNF480, GJA5,
NTMT2, MYCBPAP, ZDHHC23, SLC9C1, TEKT4, SYT2, HELB, XRRA1, BLZF1, B3GALNT1, SLC39A2, HLA-DQA2, DNASE1L3, BPIFB6, AARSD1, CACNG5, DHRS1, TMEM60, HYKK, SLCO1B1, ZNF667, TAGLN2, ARMCX2, ACTC1, KCNJ10,
PHLDB2, KRT7, GRN, HEBP2, CIMIP7, SAC3D1, DUSP7, AMPD1, SULT6B1, LIPG, ZNF764, RB1CC1, MDFIC, PCDHA6, ZNF28, PTGDR, FBXL19, C1QL2, CCDC167, C16orf78, PSMA8, FRK, TMEM203, GJA8, FMO2,
ALDH6A1, OTUD4, ATG9A, IST1, SLC38A4, AMIGO1, PDP1, ITGB4, MGST2, NTNG1, COL5A3, ZNF565, RNASE12, POGK, AUH, USP35, GRM2, TDRD7, PAQR5, ZSCAN1, SLAMF9, SMURF2, MRGPRF, NKX3-1, CXCL5,
CTSF, CBLN2, TBC1D21, PSRC1, TBC1D10C, FAM153A, CLEC4M, PGLYRP3, FBXO48, LRRC49, CACYBP, SOSTDC1, ATP4A, DNAH1, TLNRD1, CPA2, SYNGAP1, NXPH3, OCIAD1, AFP, LRRC46, DNAH6, ETV3L, ENPP4, OPN1SW,
DIRAS2, ELL2, AGBL3, VAMP2, NIBAN1, PVALB, ENGASE, ANKRD13C, CHST5, AKAP1, PRR14, ADH6, ARAP2, PLEKHS1, SPINK1, ZFP36, IFI44, TNFSF18, UGCG, TAF9, NPY5R, HBS1L, VTCN1, SH3BGRL, FKBP10,
MMP8, RNF43, CRHBP, PLA2G7, GARIN1B, FLT1, CACNA2D2, PAK1, IL18BP, SLC9A7, CD96, CPNE3, CISH, NPHS2, SEMA3E, NUDT8, NPL, IGSF23, RIN1, CATSPERT, DERA, EPS15, GON4L, NADSYN1, NCAN,
ERCC6, DYNLT5, TIAL1, HGF, SEMA6A, RORA, KCTD7, MUS81, MON1B, HMOX1, SPATA16, RAD51AP1, NOSIP, CZIB, CD200R1, AHSP, ZNF341, ATP5MK, CFAP97, PHF24, PAPOLG, LPL, RTN1, TAS2R13, ARAP1,
GCSAM, SEMA4D, RPL10L, GABBR2, C3AR1, RFC1, MTDH, DRD1, ANKS1B, TTC3, LTF, LARGE1, PRMT7, HTR2A, MAP3K19, LIPC, MTERF3, OMD, CREG2, TH, TNR, HPS5, LGALSL, ARPC1B, OTOP2,
RIPPLY2, CCDC69, SLC5A9, FRMD4B, EFHC2, CLEC12A, H3-3B, PTP4A3, COL1A1, BICD2, CARNS1, CHTOP, HDAC6, SPR, NEUROD2, UGP2, ZKSCAN1, VEZF1, MOSPD3, CCDC81, CLEC14A, MPL, TMEM50B, NRBF2, SEC24D,
OSBPL6, TBC1D15, ADGRL2, SYCE2, IL13RA2, MUC12, ORMDL3, STAG3, HSD3B2, LEMD2, DNAJC13, GRIN2C, FUBP1, ZNF71, GDAP1L1, STRIP2, KRT15, CRISP1, CDH3, TMEM255A, SLC26A7, KRTAP4-5, PNPLA8, AEBP2, XKR7,
RABGAP1L, NR1H3, GARIN3, CEP295, GUCY2D, SLC35A2, TMC6, C16orf90, RFX5, SPATA32, TEX264, TEX35, MTMR4, CD164L2, MUSTN1, PLXNC1, RGSL1, RIIAD1, RBAK, CSNK1G1, POC1A, CARMIL2, CFAP161, CA3, ST3GAL1,
PTPRK, MAGEB6, KCNT1, PCSK1N, FGG, ZBED8L, PAPOLA, DDR2, LINGO1, HSPB9, ADAM11, FNDC9, CHDH, PTTG2, HMBOX1, SLC8A3, FGF3, ARHGAP22, GPR142, HEATR4, IFRD2, GANC, IVL, SPATA31G1, ADRA1A,
TK1, STK4, ENDOD1, TBC1D26, ATAD2, SULT1C3, PALMD, BBX, RNF157, ZNF134, TMEM267, MAP3K11, SLC26A3, THADA, ST3GAL5, FSBP, TCTA, TMEM243, FCER1G, PRIMPOL, ZNF521, RASGEF1A, SMPDL3B, ABR, CERS1,
POMGNT2, SMS, S100A8, AKAP4, PPP6R3, VN1R2, PWWP3B, MIX23, S100A1, FCGR2B, HENMT1, ZNF441, ULK4, SCN2A, FIS1, KRT80, PMCH, CNIH2, P4HA3, SMAP1, IGFL3, SAMD9, ACER3, LRRC7, RXFP2,
TNNI3, SIT1, C21orf91, EBF2, C1GALT1, SNX11, TCEAL4, PURG, CYP8B1, CCDC51, P2RY10, SPAG1, MRAP2, HMGB4, CLEC11A, CCK, COCH, PANX1, SPRING1, ECRG4, SLC5A5, EDC3, KDR, C2orf80, TOM1L1,
CD1C, IGDCC4, POLK, MPZ, RAB3C, DCX, NAGPA, IGLON5, CNPY3, UEVLD, USP12, PLCH1, UCMA, ZC3HC1, CYP24A1, DERL3, DUSP16, MT1B, ACSL1, ZNF547, ARAP3, BRMS1, B3GNT1, GJB6, CNRIP1,
SMIM21, CA7, GALNT17, TDRD12, HOXB6, PPP1R1A, TSPAN7, COIL, ZNF410, GNAI1, KCNJ6, UPP2, KCNU1, ATP5MC1, TAF4B, LIPJ, ACOT12, KCTD1, TMTC3, ADAMTS6, POF1B, YAP1, MEPE, ST6GALNAC1, VPS4A,
VGLL2, DCD, GPR88, STRADB, CLMN, C1orf54, PLEKHD1, ELF2, ZMAT4, KRTAP11-1, ASB15, KRTAP5-3, MCPH1, NR3C2, DSG1, TP53BP1, PIK3R4, PCDHGB7, PGM2L1, PROK2, SRSF5
